GO term: protein dephosphorylation
Species: Candidozyma auris
Database: Gene Ontology annotations
Description: The process of removing one or more phosphoric residues from a protein.
Identifier: GO:0006470
Synonyms: protein amino acid dephosphorylation
Parent terms: is a dephosphorylation; is a protein modification process
Aspect: biological process
Evidence codes: IEA electronic annotation

Genes annotated directly: acts upstream of or within, IEA (23):
CJI97_000307, B9J08_000108, CJI97_005505, B9J08_001868, CJI97_003691, B9J08_000100, CJI97_002904, CJI97_000105, B9J08_001034, B9J08_000307, B9J08_000857, CJI97_002529, CJI97_000875, CJI97_001054, B9J08_002848, B9J08_004558, CJI97_004894, CJI97_000024, CJI97_000544, B9J08_005422, B9J08_003504, B9J08_000542, B9J08_001580
